# Ganglioside GM2 (d18:0/25:0)

Organism: Homo sapiens
Source: Harmonizome dataset HMDB Metabolites of Enzymes
Set type: metabolite
Association: protein-metabolite associations by manual literature curation
Measurement: association by literature curation

Genes (44):
- GBA2 (glucosylceramidase beta 2)
- NEU3 (neuraminidase 3)
- PIGX (phosphatidylinositol glycan anchor biosynthesis class X)
- PIGF (phosphatidylinositol glycan anchor biosynthesis class F)
- PIGP (phosphatidylinositol glycan anchor biosynthesis class P)
- PIGQ (phosphatidylinositol glycan anchor biosynthesis class Q)
- PIGG (phosphatidylinositol glycan anchor biosynthesis class G (EMM blood group))
- PIGO (phosphatidylinositol glycan anchor biosynthesis class O)
- PIGV (phosphatidylinositol glycan anchor biosynthesis class V)
- NPC2 (NPC intracellular cholesterol transporter 2)
- GLTP (glycolipid transfer protein)
- B4GALNT1 (beta-1,4-N-acetyl-galactosaminyltransferase 1)
- CD1B (CD1b molecule)
- ST8SIA1 (ST8 alpha-N-acetyl-neuraminide alpha-2,8-sialyltransferase 1)
- PIGM (phosphatidylinositol glycan anchor biosynthesis class M)
- PIGZ (phosphatidylinositol glycan anchor biosynthesis class Z (Gwada blood group))
- PLEKHA8 (pleckstrin homology domain containing A8)
- PIGB (phosphatidylinositol glycan anchor biosynthesis class B)
- CD1A (CD1a molecule)
- GM2A (ganglioside GM2 activator)
- PIGC (phosphatidylinositol glycan anchor biosynthesis class C)
- CPTP (ceramide-1-phosphate transfer protein)
- GLTPD2 (glycolipid transfer protein domain containing 2)
- PIGN (phosphatidylinositol glycan anchor biosynthesis class N)
- PLEKHA8P1 (pleckstrin homology domain containing A8 pseudogene 1)
- PIGW (phosphatidylinositol glycan anchor biosynthesis class W)
- B3GALT5 (beta-1,3-galactosyltransferase 5)
- PIGH (phosphatidylinositol glycan anchor biosynthesis class H)
- PIGA (phosphatidylinositol glycan anchor biosynthesis class A)
- PIGS (phosphatidylinositol glycan anchor biosynthesis class S)
- B3GALT4 (beta-1,3-galactosyltransferase 4)
- ST3GAL5 (ST3 beta-galactoside alpha-2,3-sialyltransferase 5)
- CD1C (CD1c molecule)
- PIGU (phosphatidylinositol glycan anchor biosynthesis class U)
- PIGL (phosphatidylinositol glycan anchor biosynthesis class L)
- GPAA1 (glycosylphosphatidylinositol anchor attachment 1)
- PIGK (phosphatidylinositol glycan anchor biosynthesis class K)
- LBP (lipopolysaccharide binding protein)
- PIGY (phosphatidylinositol glycan anchor biosynthesis class Y)
- CD1D (CD1d molecule)
- B3GNT5 (UDP-GlcNAc:betaGal beta-1,3-N-acetylglucosaminyltransferase 5)
- PIGT (phosphatidylinositol glycan anchor biosynthesis class T)
- CD1E (CD1e molecule)
- GBGT1 (globoside alpha-1,3-N-acetylgalactosaminyltransferase 1 (FORS blood group))

Link: http://www.hmdb.ca/metabolites/HMDB11906
